Organism: Homo sapiens
Source: Harmonizome dataset WikiPathways Pathways 2014
Set type: pathway

Genes (59):
- AKT1 (AKT serine/threonine kinase 1)
- BAD (BCL2 associated agonist of cell death)
- BCL2 (BCL2 apoptosis regulator)
- BTK (Bruton tyrosine kinase)
- CBL (Cbl proto-oncogene)
- CRK (CRK proto-oncogene, adaptor protein)
- CRKL (CRK like proto-oncogene, adaptor protein)
- DOK1 (docking protein 1)
- EP300 (EP300 lysine acetyltransferase)
- FOS (Fos proto-oncogene, AP-1 transcription factor subunit)
- FOXO3 (forkhead box O3)
- FYN (FYN proto-oncogene, Src family tyrosine kinase)
- GAB2 (GRB2 associated binding protein 2)
- GRB10 (growth factor receptor bound protein 10)
- GRB2 (growth factor receptor bound protein 2)
- GRB7 (growth factor receptor bound protein 7)
- HRAS (HRas proto-oncogene, GTPase)
- INPP5D (inositol polyphosphate-5-phosphatase D)
- JAK2 (Janus kinase 2)
- JUNB (JunB proto-oncogene, AP-1 transcription factor subunit)
- KIT (KIT proto-oncogene, receptor tyrosine kinase)
- KITLG (KIT ligand)
- LYN (LYN proto-oncogene, Src family tyrosine kinase)
- MAP2K1 (mitogen-activated protein kinase kinase 1)
- MAP2K2 (mitogen-activated protein kinase kinase 2)
- MAPK1 (mitogen-activated protein kinase 1)
- MAPK14 (mitogen-activated protein kinase 14)
- MAPK3 (mitogen-activated protein kinase 3)
- MAPK8 (mitogen-activated protein kinase 8)
- MAPT (microtubule associated protein tau)
- MATK (megakaryocyte-associated tyrosine kinase)
- MITF (melanocyte inducing transcription factor)
- PIK3R1 (phosphoinositide-3-kinase regulatory subunit 1)
- PIK3R2 (phosphoinositide-3-kinase regulatory subunit 2)
- PLCG1 (phospholipase C gamma 1)
- PRKCA (protein kinase C alpha)
- PRKCB (protein kinase C beta)
- PTPN11 (protein tyrosine phosphatase non-receptor type 11)
- PTPN6 (protein tyrosine phosphatase non-receptor type 6)
- RAF1 (Raf-1 proto-oncogene, serine/threonine kinase)
- RPS6 (ribosomal protein S6)
- RPS6KA1 (ribosomal protein S6 kinase A1)
- RPS6KA3 (ribosomal protein S6 kinase A3)
- RPS6KB1 (ribosomal protein S6 kinase B1)
- SH2B2 (SH2B adaptor protein 2)
- SHC1 (SHC adaptor protein 1)
- SNAI1 (snail family transcriptional repressor 1)
- SNAI2 (snail family transcriptional repressor 2)
- SOCS1 (suppressor of cytokine signaling 1)
- SOCS6 (suppressor of cytokine signaling 6)
- SOS1 (SOS Ras/Rac guanine nucleotide exchange factor 1)
- SRC (SRC proto-oncogene, non-receptor tyrosine kinase)
- STAT1 (signal transducer and activator of transcription 1)
- STAT3 (signal transducer and activator of transcription 3)
- STAT5A (signal transducer and activator of transcription 5A)
- STAT5B (signal transducer and activator of transcription 5B)
- TBX2 (T-box transcription factor 2)
- TEC (tec protein tyrosine kinase)
- VAV1 (vav guanine nucleotide exchange factor 1)

Gene list: Kit receptor signaling pathway(Homo sapiens)
Link: http://www.wikipathways.org/instance/WP304_r78799
